# congenital disorder of glycosylation type IIm

Organism: Xenopus tropicalis
Source: Alliance of Genome Resources disease annotations
Evidence codes: IEA electronic annotation

A congenital disorder of glycosylation type II that is characterized by infantile onset seizures, hypsarrhythmia, hypotonia, and severe intellectual disability with lack of speech and that has material basis in X-linked dominant inheritance of hemizygous or heterozygous mutation in the SLC35A2 gene on chromosome Xp11.23.

Associated genes (1):
- slc35a2 (solute carrier family 35 member A2): implicated via orthology, IEA based on SLC35A2 (Hsa)

Identifier: DOID:0070265
Synonyms: CDG2M; CDG IIm; CDGIIm; CDG syndrome type IIm; congenital disorder of glycosylation type 2M; DEE22
Parent terms: is a congenital disorder of glycosylation type II; is a early infantile epileptic encephalopathy; is a X-linked dominant disease; is a developmental and epileptic encephalopathy
